Organism: Saccharomyces cerevisiae S288C
Source: Gene Ontology annotations
Aspect: biological process
Evidence codes: IEA electronic annotation

Genes annotated directly (1):
- SAC6 (fimbrin): involved in, IEA

Further genes annotated to more specific terms (4):
- MSB3 (Rab GTPase-activating protein MSB3)
- BNR1 (formin BNR1)
- MSB4 (Rab GTPase-activating protein MSB4)
- BNI1 (formin BNI1)

GO term: formin-nucleated actin cable organization
A process that results in the assembly, arrangement of constituent parts, or disassembly of a formin-nucleated actin cable.
Identifier: GO:0110009
Parent terms: is a actin filament bundle organization
Child terms with annotated genes: formin-nucleated actin cable assembly (5)
